# epithelial cell proliferation involved in prostatic bud elongation

Organism: Mus musculus
Source: Gene Ontology annotations
Aspect: biological process
Evidence codes: IMP mutant phenotype

The multiplication of epithelial cells, contributing to the expansion of the primary prostatic bud.

Genes annotated directly (1):
- Sox9 (SRY (sex determining region Y)-box 9): acts upstream of or within, IMP PMID:18325490

Identifier: GO:0060517
Parent terms: is a epithelial cell proliferation involved in prostate gland development; part of primary prostatic bud elongation
